abolished malate dehydrogenase (decarboxylating) (NAD+) activity
Schizosaccharomyces pombe, PomBase single-locus phenotype annotations

A molecular function phenotype in which malate dehydrogenase (decarboxylating) (NAD+) activity is absent.

Identifier: FYPO:0003418
Synonyms: abolished (S)-malate:NAD+ oxidoreductase (oxaloacetate-decarboxylating) activity; abolished malate dehydrogenase (oxaloacetate-decarboxylating) activity; malate dehydrogenase (decarboxylating) (NAD+) activity abolished
Parent terms: is a abolished catalytic activity; is a abnormal malate dehydrogenase (decarboxylating) (NAD+) activity

Genes whose perturbation gives this phenotype (1):
- mae2 (malate dehydrogenase Mae2): mae2-mutant (unknown, Not assayed or wild type, Enzyme assay data) PMID:10187772; mae2-G444D (amino_acid_mutation, Not assayed or wild type, Enzyme assay data) PMID:9809416
